Disease: cardiac tamponade
Species: Homo sapiens
Database: Rat Genome Database disease ontology annotations
Description: A pericardial effusion in which fluid accumulates in the pericardium (the sac in which the heart is enclosed) and the pericardial spaces fills up faster than the pericardial sac can stretch.
Identifier: DOID:115
Synonyms: cardiac tamponades; Pericardial Tamponade; pericardial tamponades; Rose's tamponade
Parent terms: is a pericardial effusion
Evidence codes: EXP inferred from experiment

Genes annotated directly (1):
- PLAT (plasminogen activator, tissue type): EXP from CTD PMID:9633741
